FU97
Homo sapiens, Harmonizome dataset CCLE Cell Line Gene Expression Profiles

Set type: cell line
Association: gene-cell line associations by differential expression of gene across cell lines
Measurement: gene expression by microarray

High expression (735):
KNG1, TTR, TRIM50, SERPINF2, AGXT, OXT, KIF25-AS1, NR1I3, FAM151A, TMEM86B, RAMP2, HJV, APOA1, HRG, FKBP6, OCEL1, BRICD5, SEPHS2, SOAT2, LZIC, DUSP9, GPC3, AFG2B, FTCD, SLC7A10,
SLC25A18, BIN1, LGI2, LPAR2, YPEL2, ECHDC3, MVD, UBIAD1, FZD5, RBP5, PALM3, APOE, CLCN6, WDR59, SRMS, RILP, FOXA3, MED11, NR1H4, CHST13, RBP4, GLYCTK, PEX14, SERPINF1, LIFR,
PNMA3, RASGEF1A, SMIM7, SLC38A3, LIPC, SLC51B, PROZ, HP, GFRA3, HPX, MTTP, COLEC11, F7, MASP1, SRGAP3-AS2, MTG2, NDUFAB1, SLC19A3, TMEM212, EMC8, CTNNBIP1, KIF1C, RTN4RL1, PECAM1, ETV2,
NRGN, AFP, REX1BD, KLB, EXOSC10, TLCD3A, ACAT2, NR2C2AP, TBL1X, SERPINA1, LOC100506172, POLR2C, NMNAT1, NR5A1, NAT8, APOM, VPS53, PSMB6, SERPINA5, SERPINA6, DET1, PAQR9, RPS6KA3, APOA2, SFRP5,
SLC30A10, CLDN19, SERPINA4, SOX18, APOC3, HPR, GLTPD2, SERPINC1, CD207, PLA2G12B, SPNS1, F11, SMC3, IGF2BP1, QPCTL, AGMAT, MBD2, LPCAT3, CLEC2L, FBXO2, NAGPA, MID1IP1, NAA60, TM4SF5, SIX5,
LINC00615, HPN, SULT1A2, TAT, ITIH3, EPO, AQP10, LOC100506358, AKR1D1, ONECUT1, LIN28A, HABP2, HGC6.3, EXOC3L4, NR6A1, BABAM1, F2, NEU4, OR2W1, OR1J4, CRK, ABCC6, FBXO6, CMTM1, FAM186A,
DACT2, A1BG, SIAE, NR5A2, PGRMC1, SERPING1, ASGR2, ASB9, LRIT1, SLC7A9, HACL2, ALG12, TRAV12-2, ANAPC4, DNAH8, LOC400548, COL2A1, AHSG, HYAL1, CD276, MFN2, ZDHHC19, EMC6, WDR81, ISOC2,
TMEM161A, TTYH1, GYG2, EBP, NPIPB15, FETUB, OSTM1-AS1, GALT, AKAP14, SLC25A33, NECTIN2, OPA3, GATA5, NDUFB7, LCMT1, CTPS2, LSS, CCL20, ORM1, CA5A, CLDN6, F10, BEAN1, IDI1, GPR156,
CCR6, LOC100128840, VTN, DHRSX, SHH, SMYD4, A1CF, CREB3L3, ADAMTS9-AS1, ZNF444, IL17RB, SRM, MAD2L2, LINC00862, ZFPL1, RTN2, MPV17L2, PITPNA, ASGR1, GCM2, PSAPL1, BORCS8, PKD1L1, GLUD2, ISX,
CCDC124, SCGB1C1, SULT1A1, DEFB1, IGSF1, RGN, ORM2, APOB, ASL, NAE1, MIIP, SEMA4G, GAMT, HSD17B2, HRC, NPAS1, ATP2B2, CMTM8, OAF, RNF167, HDHD5-AS1, ZNF625, PROC, AMT, LOC286059,
PLCXD1, MROH2B, KIAA2013, PUDP, FRAT1, SLC16A9, HAMP, WWC2-AS2, IL21, ACSF2, AGT, AMHR2, MORC2-AS1, MOGAT1, OTC, SLC39A14, LRFN2, RHOU, ICMT, CYP8B1, ALPK3, ATXN1L, ABCD3, APOC1, PGLYRP2,
SLC34A1, TMEM208, VWCE, TMEM37, UBE4B, FLVCR1-DT, PTGDR2, UNC45B, ITPKA, SLC35A2, PEG3-AS1, APOH, AMBP, PHOSPHO1, GJA4, MTOR, GATA4, CYP3A7, NSMCE4A, UBE2U, ACVR1B, GPR32, HIC2, MMP15, PIGZ,
LTB4R2, KPNA3, SMG8, NME4, PRSS54, LOC100499489, STGC3, TMEM97, MLN, FGFR4, FOXE3, SLC39A5, ITIH2, CHST5, CFHR5, LOC100507277, PGC, RBP7, TSPAN9, SAT2, LRP6, BPI, COX6A2, ENTPD5, ESPN,
MYL3, IL27RA, ESAM, MYLK3, SHBG, SYTL5, GCKR, CTSE, ARSL, SPSB1, NR2F6, MLF2, PIGU, LOC100505727, TM2D3, C19orf81, KPTN, TAS2R13, PHF13, PDE9A, PMF1, SPATA45, TMEM219, CLN3, ZNF281,
MSRB1, CD7, TRAV26-2, SNAPC5, FURIN, SLC35H1, NPC1L1, RND1, PLOD1, AOC4P, SLC2A9, TM4SF4, TRPV3, APH1B, PLD1, RNF122, TREX2, LINGO1, ZNF280B, SLC17A8, PCSK6, PDX1, WFDC11, DYNLT3, ACTL7B,
AARS1, LOC100132735, LOC100506236, BCAR1, LINC02905, RABEP1, TF, IFNA5, PSMD7, LOC285095, MCCC2, LRRC61, C19orf53, FAM32A, USP10, HNF4A, ZSCAN2, PNLIPRP1, DDA1, LOC100652824, LGALS2, DEF8, NAT8B, LINC00261, CLSTN3,
CYP4F22, LINC01558, LOC100130815, SHE, BEX1, SERPIND1, DMRTB1, DNAJB8, DUSP13B, BRD4, ZNRF1, CTU2, BMP2, SLC22A7, ADGRD1, PLAC4, MBNL3, UPB1, PARL, CX3CL1, PAH, REG1B, CHAD, PPP4R1L, CLCA3P,
ZNF423, SALL4, BEX3, UBOX5, UPK3A, GDPD1, LOC100505776, TRIM15, FGA, SMIM20, TBX1, LCAT, IQGAP2, LOC100506403, PGLS, ATE1, TTN, GLDC, MPHOSPH6, FUCA2, TMEM9, SGF29, PEG3, LINC00540, HSD11B2,
ATP4A, SLC22A8, TMIE, TMEM41A, SPAM1, CALR3, LOC100130950, SMAD6, GLT1D1, RPL39L, PANK3, CCDC141, SLC2A4RG, P2RY4, HDAC6, TBKBP1, OR2H1, THPO, PCK1, GRK5, TM6SF2, LYZL6, MOGAT3, LOC100506314, EEF1AKMT1,
DBH-AS1, PELP1, ZNF764, SARDH, CCDC127, MST1, LOC285692, SEMA3G, MBL2, SEC13, SPSB4, TMEM8B, SPACA1, LINC00479, ALG3, IHO1, C3P1, DHODH, SLC9C2, OR2J2, GAB4, CDH9, POLN, GALR2, HIF3A,
FASTKD5, FGFR3, CTXN3, AKAP1, BCL2L12, IGLV3-10, TRAV12-1, KDELR1, BRDT, TAFA4, EDC3, PCP4L1, DANCR, BRAF, TMEM176A, MRM3, CLU, BEST4, C8G, TULP2, POP7, CRYZ, ARMC6, ZNF257, SLC22A3,
EPHX2, AP1G1, OTX1, LINC00543, SPHK2, DNASE1L3, KDM8, PRR5, CCL8, IQCF6, CA4, SLC43A2, SYS1, CEBPA, DDAH2, OR7C1, PRDX4, GJB1, TMEM176B, FNDC8, FAM163A, TREM2, TIMM22, SSUH2, LYRM1,
COL26A1, ATP13A3, TYW3, OMP, MPST, LBP, FAM47C, BAMBI, PDIA5, FOXJ1, THBS4, KIF12, PCYT2, TAAR8, GLMP, ATP5ME, NID1, CLEC4M, LOC100506718, EXOC3L2, NKD2, ST3GAL2, GPAM, KCNH1, RGS14,
WDR87, EIF5A2, LRP3, REEP6, CTNS, LOC100507654, TMEM201, PARK7, ZIM2, SURF4, ZNF473CR, ALDH6A1, OIT3, BSN-DT, FREY1, CCIN, ADAM3A, AGTRAP, DCD, COPE, THAP3, ACE, LOC284950, SLC6A19, AAAS,
PNPLA4, ANG, EDDM3A, ECSCR, GPRC5C, TCF7L2, PRMT7, DHCR7, IP6K2, LARP4, INSL6, PRKACA, C2orf72, CKLF, ZNF19, FOXRED2, IFT81, FZD4, CRISP1, FGG, ZNF660, WDR72, LMOD2, MMP27, CACFD1,
HYKK, GYS2, PTPRH, KRT79, TYRO3, SCARA3, GARIN6, NME6, ANAPC15, PDCD1, OGFOD1, PROKR2, ETFA, PDE8A, XPNPEP2, KIF25, NES, TCF7L1, SERPINA10, GLYAT, ZCRB1, MYO7A, OSTCP1, TMEM167B, LVRN,
UROD, NPR2, PRDX6, SEM1, SYT12, PPP1R16A, MAP3K11, CNEP1R1, CERS1, PKDCC, ZNF768, BLTP3B, UPK1A, TRPC4AP, FABP1, FZD9, ORMDL3, CENPS, CYP11A1, MDFI, KXD1, B3GNT1, PCOLCE2, GPC6, PHYH,
APOA5, C5orf58, TMUB1, LOC286177, DNAJC22, PCTP, NRAS, SLC26A3, TSPYL2, ALB, CD248, KIF1B, DGAT2, AP1M2, ACAA2, C5orf47, LOC100506371, ABCA17P, USO1, NDUFB11, USH2A, SACK1C, SMCO4, TFR2, HPD,
HDDC3, PCDHGC4, WNT8B, BRD7P3, TSPAN18, SPATA19, APOF, SPMIP8, ALX3, ZNF689, EQTN, CELA2A, PCDHGA9, PKLR, CHRD, GGCX, NT5DC2, PLA2G15, LEFTY1, RTP1, AHCY, ASPHD1, PC, HMGCR, GRIK5,
ACOT7, CHRDL2, CNTD1, KRTAP9-4, MCC, TMEM272, AMN, TMEM242, TMEM52, NIPSNAP1

Low expression (280):
ZNF664, SLC39A10, HMGN4, TTC19, ZSWIM6, SCARB1, STK39, SMCR8, SLC25A12, ABRACL, POGK, USP38, MYO9A, EFCAB7, MAP2K4, BDKRB1, IFNG, NCOR1, BAZ1A, SMURF2, CARS1, PVT1, PTGR3, CITED2, CCDC14,
TUBAL3, TCEANC2, FEM1A, LGR5, SNX16, PTPRT, P4HTM, AWAT1, ZFAT, ACP2, LIN7C, ZBED5, SRSF8, SMARCC2, ZNF585B, ALDH1L1, EIF4G3, FGF22, CYBC1, HECA, RUVBL1, AMELY, PPP3CA, FASTKD1, MS4A6E,
GID4, AGPAT4-IT1, PWRN2, LTBP3, LOC283194, ATP7A, BPTF, ZNF654, RLIM, SLC71A2, PRPS2, MIER1, SLC35F2, ITSN2, FLII, TSHZ1, RIMBP2, WASHC3, GPR75, FBXO28, WDR54, CSNK1G1, AGGF1, KCTD18, FOXK2,
SERBP1, MBNL1, E2F5, INSIG2, HP1BP3, VPS13A, CHMP5, ITPRID2, TMEM164, ASB3, JUNB, UBR1, DDX5, IER5, LMNB2, MEIS2, CTR9, BUB3, BAZ2B, MTHFD2L, ZNF827, H2BC7, CLK1, DENND6A, PURA,
TUBA1A, BRWD3, NIN, PPP1R3D, STAG1, NAPG, H3C1, MORC3, CCP110, TRAK1, SNHG29, CCDC146, GAB1, CSGALNACT2, STAT2, BCL10, WDR45B, MTX2, SZT2, TBC1D4, RAB11B, COLQ, TBCD, TMEM185A, WASHC5,
C4orf33, GALNT7, EPC2, NUMA1, ROPN1, TCERG1L, ABCA13, MCUB, ARFGEF1, LNPK, SCLT1, TMX3, NEU1, IDS, SYF2, GLCCI1, PAK1, FN3KRP, UBA3, MSL1, GABRR2, DBR1, AMMECR1L, EHBP1L1, CBX6,
ZBTB1, TOP3A, ZFP91, SMIM29, FAM135A, AZIN1, CEP44, AMMECR1, CYP2U1, LOC90784, SNW1, DDHD1, SLC9A1, HK2, ZNF18, CPEB2, OR51E1, CLASP1, SLC8A2, TSG101, BBX, CABS1, LRRC8C-DT, RNF169, PPP3CA-DT,
TRA2A, CCDC92, AIRIM, ALCAM, CD47, TRIM4, DEAF1, ATPAF2, CBR4, PLP2, TAPT1, RPE65, GTF2H1, USP24, ZC3H10, FAM161B, SUDS3, PAM, USP54, UTP23, CCDC112, PDP1, LRRCC1, NAGS, SMARCA5,
STK38, KIF3A, ETAA1, PHF2, TRBC2, LOC100506834, BRD3OS, TOGARAM1, IGSF11, TRAV13-2, SMARCA2, POP1, TRIP12, TGIF1, SAV1, ZMIZ2, TOPORS, TAS2R16, TRIM62, SOST, CCDC93, DARS1, PLEKHA3, MED1, MEPE,
ARID1A, OTUD6B, ANKFN1, PEX6, PLSCR1, PODXL, DRC10, RNF20, GBE1, SCRIB, FZD1, COPS3, ARRDC2, CDC42EP3, PFKP, ZMYM4, RND3, ZNF557, PITPNM1, SLITRK2, TREX1, CIAO1, SPIN1, AGO3, ZNF512,
ACYP2, RAP1GDS1, AGO2, MYSM1, SACK1F, APPBP2, CD55, KLHL2, NAMPT, ACSL1, SH2D4A, EXOC8, CYP2C9, RALGAPA1, QTRT2, LILRB1, CA7, FUBP3, TCN1, ADPRS, GTPBP2, OXCT1, TASOR, ARL6IP5, WFDC6,
ACYP1, SNORA72, CTBP2, C3orf38, NRN1
